Disease: hemosiderosis
Species: Xenopus tropicalis
Database: Alliance of Genome Resources disease annotations
Description: An iron metabolism disease that has material basis in an accumulation of hemosiderin, an iron-storage complex, resulting in iron overload.
Identifier: DOID:12119
Synonyms: haemosiderosis; hemosideroses
Parent terms: is a Iron Overload
Child terms with annotated genes: GRACILE syndrome (1)
Evidence codes: IEA electronic annotation

Associated genes (1):
- cp (ceruloplasmin (ferroxidase)): implicated via orthology, IEA based on CP (Hsa)

Further genes annotated to more specific terms (1):
- bcs1l (BCS1 homolog, ubiquinol-cytochrome c reductase complex chaperone)
